Organism: Danio rerio
Source: ZFIN single-gene phenotypes, by affected structure or process
Aspect: biological process

Genes whose perturbation gives this phenotype (3):
- sox32 (SRY-box transcription factor 32): (disrupted) WT + MO2-sox32 ZDB-PUB-111130-2
- cemip2 (cell migration inducing hyaluronidase 2): (decreased process quality) cemip2<sk38/sk38> ZDB-PUB-110914-2; (decreased process quality) cemip2<sk38/sk38>; zf528Tg ZDB-PUB-110914-2
- slit2 (slit homolog 2 (Drosophila)): (decreased process quality) s896Tg; twu26Tg + MO2-slit2 ZDB-PUB-110317-47

Phenotype: endocardial progenitor cell migration to the midline involved in heart field formation
The orderly movement of an endocardial progenitor cell toward the midline to form the heart field. Cardiac muscle progenitor cells are non-terminally differentiated, mesoderm-derived cells that are committed to differentiate into endocardial cells of the heart.
Identifier: GO:0003262
Parent terms: is a cardioblast migration to the midline involved in heart field formation
